Coffea canephora: curated Gene Ontology annotations
Source: UniProt-GOA
Evidence codes: EXP inferred from experiment; ISS sequence or structural similarity

caffeate O-methyltransferase activity (molecular function, GO:0047763)
- COMT (Caffeic acid 3-O-methyltransferase): enables, ISS

caffeine synthase activity (molecular function, GO:0102741)
- DXMT (3,7-dimethylxanthine N-methyltransferase): enables, EXP PMID:17434991
- MXMT2 (Monomethylxanthine methyltransferase 2): enables, ISS
- MXMT1 (7-methylxanthine methyltransferase 1): enables, ISS

cytoplasm (cellular component, GO:0005737)
- MXMT1: located in, ISS
